Relations of Saccharomyces cerevisiae LSM8 in curated interaction databases, through Pathway Commons

LSM8 interacts with DCP1 (IntAct/BioGRID) [PMID 10688190]; DCP2 (BioGRID) [PMID 9207794, 10900456]; DPH6 (BioGRID) [PMID 10900456]; EDC3 (IntAct/BioGRID) [PMID 9207794, 10688190, 10900456]; GAR1 (IntAct/BioGRID) [PMID 11805837]; LSM1 (IntAct/BioGRID) [PMID 10428970, 16554755]; LSM2 (IntAct/BioGRID) [PMID 9207794, 10428970, 10688190, 10747033, 10900456, 11805837 and 5 more]; LSM3 (IntAct/BioGRID) [PMID 10428970, 10747033, 10900456, 16554755, 18719252, 19740761 and 2 more]; LSM4 (IntAct/BioGRID) [PMID 9207794, 10428970, 10688190, 10747033, 10900456, 16554755 and 5 more]; LSM5 (IntAct/BioGRID) [PMID 10428970, 10688190, 10900456, 16554755, 24240276, 26829225]; LSM6 (IntAct/BioGRID) [PMID 10428970, 10688190, 10747033, 10900456, 16429126, 16554755 and 3 more]; LSM7 (IntAct/BioGRID) [PMID 10428970, 10688190, 10747033, 16429126, 16554755, 18029398 and 2 more]; MTH1 (IntAct/BioGRID) [PMID 9207794, 10900456]; NAB2 (BioGRID) [PMID 19840948]; NAF1 (IntAct) [PMID 14690591]; PAB1 (IntAct) [PMID 16429126]; PCF11 (IntAct/BioGRID) [PMID 9207794, 10900456]; PEX6 (IntAct/BioGRID) [PMID 10900456]; PRP19 (BioGRID) [PMID 11804584]; SEN1 (IntAct/BioGRID) [PMID 10900456]; SIL1 (BioGRID) [PMID 10900456]; SNU13 (IntAct) [PMID 26829225]; SSA1 (IntAct) [PMID 19536198]; SSA2 (IntAct) [PMID 16429126]; SYS1 (IntAct/BioGRID) [PMID 10900456].
LSM8 interacts with XRN1 (IntAct/BioGRID) [PMID 9207794, 10900456, 16554755].
LSM8 is in a complex with LSM2 (IntAct) [PMID 10369684, 11804584, 14681455, 19941820, 22762203, 23392247]; LSM3 (IntAct) [PMID 10369684, 11804584, 14681455, 19941820, 22762203, 23392247]; LSM4 (IntAct) [PMID 10369684, 11804584, 14681455, 19941820, 22762203, 23392247]; LSM5 (IntAct) [PMID 10369684, 11804584, 14681455, 19941820, 22762203, 23392247]; LSM6 (IntAct) [PMID 10369684, 11804584, 14681455, 19941820, 22762203, 23392247]; LSM7 (IntAct) [PMID 10369684, 11804584, 14681455, 19941820, 22762203, 23392247]; SNU13 (IntAct) [PMID 11804584, 14681455, 19941820, 22762203].